Gene set: Arthrogryposis multiplex congenita pulmonary hypoplasia
Species: Homo sapiens
Database: Enrichr library Rare Diseases AutoRIF Gene Lists
Set type: genes associated with a disease
Resource: https://amp.pharm.mssm.edu/geneshot/

Genes (22):
SMN1 TUBB2B MYOD1 DPAGT1 RAPSN CHRND GBE1 CHRNG FOXP3 NEB PDHA1 COL1A2 KLHL40 CHRNA1 GLE1 SYNE1 POLE OFD1 SMN2 DOK7 CNTN1 MUSK
